# ZNF565 (zinc finger protein 565)

Organism: Homo sapiens
Source: ChEA3 tissue library, ovary
Content: genes co-expressed with the factor in samples of this tissue

Co-expressed genes (300):
FUT7, RP11-941H19.2, IGLV9-49, CCL21, ECEL1P3, GZMH, RASGRP2, CCL19, FRMD8P1, UQCRHP4, GS1-388B5.5, VN1R34P, SAMD14, HBA1, AC141586.5, XKR6, FAM90A21P, CDIPTOSP, RP11-108O10.8, RP11-709P2.1, IGHV1-67, PDCD1, TPSD1, MRPL57P7, RP11-178C3.8,
FTH1P26, D2HGDH, CTD-2275D10.2, TMEM151A, APLP1, CD79B, TMPRSS13, RP11-767C4.1, CD3E, AC007064.29, CXCL13, S1PR4, KMT2B, FCMR, PEPD, SNX18P12, PTPRCAP, ZNF362, IL9RP3, IGHG2, OPRL1, RPS5, CORO1A, RP11-68L18.2, IGKV1D-16,
WNT1, PGDP1, ATP2A3, NAPSB, IGLV5-45, RP5-859I17.3, IGLV3-27, GRAP, ZAP70, KATNAL1, OVOL3, SASH3, TBC1D10C, LILRA4, IGLL5, IGHV1-69, TMC8, SNX8, IKZF1, IGHVII-60-1, ESCO1, GGA2, CD37, COPE, RP11-503I22.2,
DUSP2, BCL11B, IRF8, IGLV7-35, POM121, CD79A, SNRPD2P1, ELK2AP, TNFRSF4, TIFAB, HBG2, INO80E, IGHV1-46, IGLV4-69, LRFN3, RNH1, MS4A1, IGKV2D-30, CD22, ADGRG5, RASAL3, ADRA2A, IGHA1, ERICH1, PF4,
AC013399.3, CARMIL2, ZNF324, MAPK9, TRBC1, FAM167B, SCNN1D, PLA2G2D, ZBTB45, FADS3, FABP5P12, MAP4K1, WDR38, RP5-877J2.1, ZNF815P, SCP2D1, IGKV1-12, VEGFB, TNFRSF13C, TRBC2, LRRN4, MRRF, RP11-74D3.2, WDFY4, PCED1B,
TAS1R3, CTD-3214H19.16, RUNX3, XXBAC-BPG246D15.9, CDK18, ARHGAP45, ICOSLG, COL9A3, AC008268.2, NLRC3, RPL12P40, NRIP2, HNRNPA3P15, CPNE5, CICP7, ARHGAP4, AMIGO3, PPP1R12C, TTYH3, MMP9, CACNA1H, SEPTIN1, CDC5L, UBA52P3, CXXC1,
CSK, UBASH3A, RP11-812E19.10, ARHGAP30, ARMH1, SPDYE2B, RAC2, NHSL2, MYRF, TFAMP2, HBB, IGHV3-48, INF2, LMTK1, CCAR1, CCDC88C, IGKV2-40, NFATC1, LRP3, IGLV4-3, SIRPG, MRPL17, MRNIP, TNFSF12, IGLV7-46,
GIGYF1, CXCR3, ZNF446, TRAC, IGHD, SLC22A20P, ITGAL, LIMD2, UPK1A, CTD-2318O12.1, GUK1, DTX1, VN1R40P, OTUD7A, RIPOR3, TMEM25, DGKA, PVRIG2P, CARNS1, IGHV1-58, CYCTP, HDHD5, RASSF1, RAI1, HCST,
NGFR, AKNA, FCGR2A, KCNT1, OBSCN, IL21R, IGHG1, LCK, AC241585.1, TRAF1, RP11-344L21.1, IGLV7-43, CD27, ZNF746, DBNL, TBC1D22A, B3GALNT2P1, SRPK3, PSMB10, SELPLG, NOTCH1, HNRNPA1L3, TMEM187, BCL11A, KCNN1,
GAK, BOLA2B, KLF2, MYO1G, LIMD1, RP11-404F10.6, ZIC1, TEKT4P2, H2BP1, NOP56, AC233755.1, LHPP, BCL7A, RABGGTA, DBP, CD19, WDR74, CRTC2, RP11-274B21.2, PPP1R12BP2, RP3-509I19.6, JAK3, AC016739.2, FOXK1, PPP1R3E,
VWF, RP13-608F4.5, MYO15B, NFATC2, FBN3, IGKV1-9, MTG1, GPR152, TSPAN32, IGKV1OR2-6, TOP3B, TYMP, UBQLN4P1, FBXL14, ITGB4, CENATAC, SDHAF1, WNT10A, MUC5B, CTDSP1, MIB2, ZNF865, UBAP2L, CD4, HDAC10,
NLRC5, CD7, HBG1, KIAA2013, TAS2R41, PKD1P1, CARD11, IFNLR1, BAK1P2, TAGAP, KRTAP5-5, CTD-2015B23.2, PSD4, MAP4K2, CTB-133G6.1, IGHG4, IGHV3-29, AC003005.4, CBFA2T3, BMP8A, FAM174C, VPREB3, SBF1, FZR1, CYFIP2
